Compound: PD226239
Species: Homo sapiens
Database: Probes & Drugs

Targets (5):
- ALDH1A1 (aldehyde dehydrogenase 1 family member A1): biochemical pActivity 4.35
- KDM4E (lysine demethylase 4E): biochemical pActivity 4.6
- MAPT (microtubule associated protein tau): biochemical pActivity 4.65
- RORC (RAR related orphan receptor C): biochemical pActivity 4.55
- TGR: biochemical pActivity 4.9
